microRNA set: COPA
Species: Homo sapiens
Database: miEAA, NPInter mature

microRNAs (32):
hsa-miR-130b-3p, hsa-miR-143-3p, hsa-miR-144-3p, hsa-miR-190b-5p, hsa-miR-193b-3p, hsa-miR-19b-1-5p, hsa-miR-200b-5p, hsa-miR-200c-3p, hsa-miR-217-5p, hsa-miR-22-3p, hsa-miR-23b-3p, hsa-miR-25-3p, hsa-miR-299-3p, hsa-miR-338-3p, hsa-miR-339-5p, hsa-miR-363-5p, hsa-miR-3666, hsa-miR-367-3p, hsa-miR-425-5p, hsa-miR-429, hsa-miR-4458, hsa-miR-455-3p, hsa-miR-4770, hsa-miR-486-3p, hsa-miR-489-3p,
hsa-miR-539-3p, hsa-miR-542-3p, hsa-miR-6088, hsa-miR-744-3p, hsa-miR-874-3p, hsa-miR-92a-1-5p, hsa-miR-92b-3p
